Organism: Homo sapiens
Source: ChEA3, ARCHS4 co-expression library
Content: the 300 genes whose expression follows the factor's most closely across public RNA-seq samples

Co-expressed genes (300):
HMGN1P24, VN2R17P, RPS11P6, FLRT2, CCSAP, HEYL, DUXAP6, FBXW7, SLC38A1, ATP5PBP3, PPP1R12BP1, RMP64, NUFIP2, ZC3H11A, SLC25A36, OR9S24P, MRPS35P2, DRP2, SS18L1, DMTF1, RUFY2, USP32P1, UBR5, TMEM263, WWP1,
XPO1, REXO1L4P, PDS5A, RIF1, ALG1, BTBD18, NFAT5, ZRANB2, PFN1, HACE1, CAND1, FAR1, RANBP2, PANK3, ZNF518A, CFL1, PABPC1P7, PRMT9, MORF4L1, CSNK1A1, ARPP19, ZNF217, RBAK, POLR2E, ADNP,
RAD21, OAZ1, OSTCP5, RBM12B, BCLAF1, TPR, BIRC6, CCNT1, MED13, SKIC3, DLD, COPE, TBL1XR1, SRSF6, STXBP5, SIRT1, ELK4, TAOK1, ZNF281, QSER1, CAMSAP2, TASOR, CHD9, PPP4R2, GTF3C4,
SOCS4, GPX4, ICE2, ZNF644, ZNF575, PIK3C2A, ISG20L2, CAPZB, BRWD1, NAA15, ZNF24, GADD45GIP1, PCMTD2, CEP57, SLC6A7, GPATCH2L, EIF3E, USP45, SESN3, TPTE2P4, CLTC, ATP6V0C, LMAN2, MYDGF, PUM2,
RSBN1, ATP11C, COX5A, SBNO1, PTAR1, CCDC14, PPP6R3, TSPO, CYB5R3, ZNF322, TIA1, TMTC3, ZNF292, STT3B, SLC39A9, ZNF577, GOLGA4, ZNF451, CEP192, N4BP2L2, KANSL1L, TDRD3, MIER3, SENP6, DICER1,
PHIP, CYCSP4, USP25, BLOC1S1, ARHGAP5, MGA, TP53BP1, BPTF, MIB1, REST, USP34, ANKIB1, TCERG1, SRSF3, TOR1AIP2, ZMYM4, SH3BGRL3, AURKAIP1, LRP6, MED13L, PURB, HLTF, GPBP1, NDUFB11, GPX1,
RAB11B, CD101, NHLRC2, LRPPRC, UQCR11, CDC42BPA, RFX7, KHDC4, CHCHD4P2, WBP2, DCP2, FNIP1, EIF4B, ARL6IP4, EEA1, ZNF827, BRWD3, SLC44A1, SERF2, SREK1, PRELID1, HAUS6, HMGB1P24, ERBIN, ZNF680,
NIPBL, POLR2L, WEE1, RAB21, TMEM245, PPP1CB, EMP3, NDUFA11, RGPD6, IREB2, TNPO1, RABGAP1, PKMP3, ARID2, CBX3, G3BP1, OGT, UBR3, NUP155, AKAP9, NAA30, MARCKS, DDX3X, MAP4K3, MORF4L2,
KMT2C, SP1, AP2S1, KDM6A, ZNF146, EPM2AIP1, NUDC, ZBTB44, NDUFB10, ARPC1B, MEX3C, RBBP6, MKLN1, CAPRIN2, ZNF510, ABCE1, KMT2A, TRAPPC1, USP32, SCAND1, RAB11FIP2, UBP1, EDF1, THG1L, RC3H2,
DYRK2, CCNT2, PAPOLA, HECTD1, MPDZ, ANKRD26, SYNJ2BP, RBM27, NDUFAF3, RPS15, PSEN1, SCAF8, PIN1, AFF4, ZFYVE16, FEM1B, DYRK1A, RAB5C, AQR, FAM76B, TRPM7, RAB1B, DNAJB14, RB1CC1, MAPK6,
PDS5B, SUCO, SF3B1, PIGK, NAPA, RNH1, LRRC58, ARL5B, MAP3K7, ARF1, NAP1L1, JMJD1C, ZBTB10, RYK, KTN1, MRPL23, API5, PPP1CA, TTC3, SMG1, ZFX, ZCCHC3, ANKRD50, MON2, DRAP1,
POGZ, GRIA3, UHRF2, STRBP, SRSF11, ARGLU1, TRAV7, TNKS, CREBZF, DPY19L2P4, SKIL, DHX15, ZDHHC21, ZNF518B, NRCAM, NUP50, TNKS2, ASPM, CENPE, CCDC88A, ZNF736, TRIP11, EMD, ELOCP4, NMTRS-TGA3-1

Transcription factor: ZNF12 (zinc finger protein 12)
